Organism: Danio rerio
Source: FishEnrichr library KEGG 2019
Set type: genes taking part in a curated pathway

Genes (18):
aldh1l1, aldh1l2, amt, atic, dhfr, ftcd, gart, mtfmt, mthfd1b, mthfd1l, mthfd2, mthfr, mthfs, mtr, shmt1, shmt2, tyms, zgc:153031

Gene set: One carbon pool by folate
